GO0050673 epithelial cell proliferation
Homo sapiens, miEAA, miRWalk GO mature

microRNAs (16):
hsa-miR-335-5p hsa-miR-196a-5p hsa-miR-92a-3p hsa-miR-197-3p hsa-miR-99b-3p hsa-miR-155-5p hsa-miR-562 hsa-miR-183-5p hsa-miR-22-3p hsa-miR-132-3p hsa-miR-124-3p hsa-miR-375-3p hsa-miR-21-5p hsa-miR-98-5p hsa-miR-192-5p hsa-miR-215-5p
